Organism: Homo sapiens
Source: Enrichr library Rummagene signatures
Set type: gene sets mined from supplementary tables of open-access papers
Resource: https://rummagene.com/

Labelled down (619):
CLSTN2, PIRT, HBA2, LCE1B, PLIN1, ABCA4, PTPRF, HSD17B2, TMEM40, KRTAP3-3, CDHR1, KCNK5, ME1, KLF8, KRT32, ESRP2, POU2F3, NTRK2, ZBTB7C, TFCP2L1, ABHD12B, CYP4B1, DSG1, WNT16, DEGS2,
VIT, ALDH2, RPS6KA6, TRIM55, PM20D1, SLC6A14, GSTO2, BBOX1, KRTAP9-4, KRTAP1-3, SEMA3G, KRT5, PPP1R13L, KRTAP4-6, RBM47, WIF1, AR, SLC26A7, KRT85, IL1R2, HLA-DQB2, CDO1, PLLP, NEBL, CHP2,
GABRP, TMEM132C, SPINK5, GPRC5D, BTC, WFDC2, KRTAP19-3, TNMD, CEACAM6, CRYBG2, ZNF90, OSR2, IRF6, CA6, GAL, TMPRSS11E, CFAP107, RNF39, CDC50B, DEFB1, ITGA8, GLS2, SLC1A6, FCER1A, SLC16A14,
HGD, TLCD4, CILP, ZNF716, PSG1, DYNLRB2, ZP1, SLC25A18, YBX2, SYPL2, ASS1, KRTAP4-5, SOSTDC1, CKMT1B, FCGBP, SBSN, CST6, SDR16C5, ISM1, NEXMIF, HMGCS2, PSG4, CAPN8, NOS3, HSD3B2,
PPARG, SERPINB5, TACSTD2, PREPL, PAIP2B, KRT23, GATA3, AKR1C2, LRG1, CAPN13, MYH11, GLDC, GSTA5, LIFR, LYPD6B, SCN7A, VSNL1, ABHD5, CES4A, KLK10, KY, PAMR1, FGFR3, CEBPA, CCL27,
LYPD3, CYP4F3, HSD11B2, ZC2HC1B, KRT25, DSG4, HSD3B1, PCP4, ALDH1L1, PKP2, BPIFC, KRT71, HOPX, KRT19, PDZK1, WFDC5, MMP14, CHI3L1, GPT2, CYP4X1, DLG2, DST, SLC27A2, CLEC3B, MUC15,
TG, KRTAP9-7, DHCR7, S1PR5, CASZ1, PSG6, MAB21L4, PSG7, SGK2, TPD52L1, PADI3, SLC26A3, EPPK1, AGTR1, CLDN10, ANXA8L1, INAVA, ZNF117, AKR1C4, KRTAP4-12, SPINT2, ACTC1, TP63, DGAT2, PARM1,
PKP3, ANK3, AQP5, KRTAP3-1, RASAL1, AK4P3, NAP1L2, CMA1, DNER, BUB1B-PAK6, EMX2, RERG, SLC44A5, FHIP1A, ZNF732, CGNL1, PNLDC1, SYNPO2, GLDN, MGST1, KRTDAP, PKP1, SERPINA12, SCNN1A, PALMD,
SACK1C, CRISP3, LGR5, AK4, GPD1, COL4A6, CALML3, SH3RF2, KDF1, CKMT2, RASSF6, SLC27A6, HLA-DQB1, GIPC2, S100A14, TSTD1, SYNE4, MSMB, RAPGEFL1, KRTAP4-1, KLC3, LCE1C, FA2H, GRHL2, SYN2,
SDC1, CRAT, FOXC1, CPA4, RAB25, ZBTB16, MAGI1, SLC26A9, LGALS7B, NSUN7, ELOVL3, ELF5, CLCA4, HBB, HBD, PIK3C2G, KRT77, TNS4, HBA1, KRTAP19-5, ELOVL4, F2RL1, TMEM91, IRX4, NRXN1,
KLK7, DSC1, TSPAN8, DMKN, SCGB2A2, CPEB3, ARHGEF4, FRZB, CLU, EVPL, KRT80, SFRP1, HMGCS1, NPY1R, CBLN2, PLN, FAM110C, SPRR4, TTC22, THRB, MOGAT1, ADTRP, EXPH5, PRSS8, PSG9,
SCNN1G, ATG9B, TIMP4, ELAPOR1, CTSL, ADH1C, MB, KRT2, GABRE, FADS2, MYBPC1, ALOX15B, NTRK3, KLB, RYR3, IRX2, COL28A1, CLMP, EPHB6, HAO2, KLRG2, LRATD1, ZG16B, VTCN1, ZNF711,
RHOV, PATJ, RERGL, LCE1E, CADM2, TMEM125, ABTB3, PDZD2, KLK11, COL4A5, KRT15, STAC2, LMOD1, FOXN1, FGFR2, BNIPL, CFD, ESRRG, KRT27, SYTL1, DHRS9, TMPRSS2, DLX3, RNF128, TM7SF2,
AKR1C3, TGM3, LDHD, CYP4F22, EPCAM, GSTA2, CIDEA, TRIM29, ADGRF4, TMEM139, OSR1, UBE2QL1, DAPL1, SP6, KRTAP8-1, LTF, PDZK1P1, VIPR1, AWAT1, FHL1, RBP4, LHX2, LIPH, CD300LG, DPT,
KRTAP2-1, ATP6V0A4, PSG3, RRP7BP, CAPN6, PLA2R1, KRTAP9-6, KRTAP4-11, BRI3BP, PIGR, KRTAP19-1, SLC5A9, CD24, KRT81, CHDH, AZGP1, SCEL, KRT73, PADI2, SEZ6L, ENDOU, SCARA5, PIP, NIPAL4, COCH,
BCL11B, CA3, TGM5, SCGB2A1, SLC14A1, GDPD2, DUOX1, ATP1A2, EHF, GRB14, KRTAP1-4, TF, PRR9, CHMP4C, FBP1, ANKRD35, LGR6, HS3ST6, MAOA, CTSV, NPNT, TCEAL7, PLIN4, KCNK7, RORA,
KRTAP2-2, PDE6A, PTGS1, KRTAP1-5, CXCL14, C7, PCP4L1, AGR2, ACTG2, BCL11A, ALOX12, GFRA1, SGCG, MYLK, FERMT1, KRTAP9-8, ADRB1, TCHH, AXDND1, ZNF728, KRT35, PPP1R1A, AQP3, ADIPOQ, PRRG3,
AGFG2, PHYHIP, GABRA4, DACH1, SUSD4, CEACAM5, YIF1B, DSG2, WNK2, GJB3, IL20RA, CAMSAP3, CA12, CYP2B6, CERS3, PLA2G2A, ANXA8, PAK6, CLDN1, MRAP, KRTAP19-6, CPA3, LGALS7, LY6G6D, ALDH3B2,
FOLR1, DNAH8, FADS1, CDSN, ALS2CL, FNDC5, RDH12, ITIH5, PRR15L, SGPP2, KRTAP9-3, PLIN5, LY6G6C, KRT4, INSIG1, ELF3, KRT33A, ATP6V1C2, CFTR, OGN, OLAH, UPB1, ACSM3, KRTAP2-4, SULT2B1,
TMC4, ACSBG1, AKR1C1, KRT74, CORIN, KRTAP2-3, CYP21A1P, MUC1, CD207, ADH1A, FAM167A, ANKRD22, KRTAP11-1, ZNF750, RAB27B, KCND3, KRT18, GSTA1, PPL, ALKAL2, FAR2, UGT1A1, HSD11B1, ADH1B, ANGPTL1,
SLIT3, FABP4, ACOX2, MPP7, CDS1, KLF5, PKLR, ADAMTS15, JUP, SLC15A1, ZNF718, MOGAT2, BTNL9, SAA1, GRHL1, HEATR4, AADACL2, KRT82, DSG3, ZNF708, ZNF726, PSORS1C2, CLCA2, KRTAP9-2, IL20RB,
ZNF595, KRT1, SDR42E1, PECR, ACSL1, FAT3, CWH43, EPB41L4B, SULT1E1, PDZK1IP1, PRLR, GSTM5, BMP7, MMP7, PCDH8, THSD4, ECRG4, CAPNS2, C1QTNF7, CLDN8, SAA2, FOXQ1, KRTAP4-7, CRACR2B, SACK1B,
GSTM1, GRTP1, EFS, CYP21A2, CYP3A5, PON3, SH3BGRL2, HIF3A, GJB5, SLCO4C1, RORC, DSC3, AOC3, EGFR, SCNN1B, CKMT1A, KRT79, GSTA3, SERPINB13, KRTAP1-1, PPP2R2C, KRT7, ADGRL3, GALNT16, PRSS16,
PSG8, GGT6, DSP, INMT, KRTAP9-9, AP1M2, PSAPL1, KRTAP17-1, ACAT2, FABP7, ACER1, COL17A1, CAPZA3, IGSF9, PROM2, CMYA5, RRP7A, POF1B, WFDC3, TMEM213, CUX2, THRSP, KRT75, CYB5A, SFN,
HLF, SLC30A10, TMEM63C, DAPK2, CEACAM1, SLITRK4, ERBB4, TJP3, KRT86, MAL2, CEACAM7, FLG2, ACTA1, PPP1R1B, SLC60A1, MYH14, GPR87, ZNF490, KRTAP4-3

Gene list: PMC5321451-pone.0172498.s007.xlsx-down PM Vs N-Unnamed 7
Study: PMC5321451
